Organism: Gallus gallus
Source: Gene Ontology annotations
Aspect: biological process
Evidence codes: IEA electronic annotation; ISS sequence or structural similarity

Genes annotated directly (1):
- WDR24 (WD repeat domain 24): involved in, IEA; ISS

Genes annotated directly: involved in, IEA (10):
RNF8, UBE2J2, UBE2T, RNF144A, BARD1, PARK2, RNF6, RNF14, BRCA1, RNF25

GO term: protein K6-linked ubiquitination
A protein ubiquitination process in which a polymer of ubiquitin, formed by linkages between lysine residues at position 6 of the ubiquitin monomers, is added to a protein. K6-linked ubiquitination is involved in DNA repair.
Identifier: GO:0085020
Synonyms: protein K6-linked polyubiquitination
Parent terms: is a protein polyubiquitination
